regulation of translational fidelity
Xenopus laevis, Gene Ontology annotations

Any process that modulates the ability of the translational apparatus to interpret the genetic code.

Identifier: GO:0006450
Synonyms: regulation of translational accuracy
Parent terms: is a regulation of biological quality
Aspect: biological process
Evidence codes: IEA electronic annotation

Genes annotated directly (3):
- dnajc2.L (DnaJ heat shock protein family (Hsp40) member C2 L homeolog): acts upstream of or within, IEA
- dnajc2.S (DnaJ heat shock protein family (Hsp40) member C2 S homeolog): acts upstream of or within, IEA
- gatc.L (glutamyl-tRNA(Gln) amidotransferase, subunit C L homeolog): acts upstream of or within, IEA
